TIGD1 (Homo sapiens): relations recorded in curated interaction databases

TIGD1 interacts with APBB2 (IntAct) [PMID 32814053]; APP (BioGRID) [PMID 21244100, 21832049]; CALM1 (BioGRID) [PMID 35271311]; CALM2 (BioGRID) [PMID 35271311]; CALM3 (BioGRID) [PMID 35271311]; HTT (IntAct) [PMID 32814053]; MIF (BioGRID) [PMID 35271311]; MKI67 (IntAct/BioGRID) [PMID 26949251]; MSX2 (BioGRID) [PMID 35356984]; RETREG1 (IntAct/DIP) [PMID 26040720]; S100A2 (BioGRID) [PMID 33961781]; ZDHHC17 (IntAct/BioGRID) [PMID 24705354]; ZNF131 (BioGRID) [PMID 26841866].